GO term: nuclear matrix anchoring at nuclear membrane
Species: Gallus gallus
Database: Gene Ontology annotations
Description: The process in which the nuclear matrix, the dense fibrillar network lying on the inner side of the nuclear membrane, is directly or indirectly linked to the nuclear membrane.
Identifier: GO:0090292
Synonyms: nucleoskeleton anchoring at nuclear membrane
Parent terms: is a nuclear matrix organization; is a maintenance of protein location in nucleus
Aspect: biological process
Evidence codes: IEA electronic annotation

Genes annotated directly (2):
- SUN1 (Sad1 and UNC84 domain containing 1): involved in, IEA
- SUN2 (Sad1 and UNC84 domain containing 2): involved in, IEA
